# Microsporidiosis

Organism: Homo sapiens
Source: Enrichr library Rare Diseases AutoRIF Gene Lists
Set type: genes associated with a disease
Resource: https://amp.pharm.mssm.edu/geneshot/

Genes (105):
AGA ALK ANG ARC ASB2 BAD BAX BIRC5 C2 C3 CARS1 CASP3 CCNB1 CD19 CD207 CD274 CD4 CD40 CD5 CD6 CD68 CD7 CD80 CD86 CD9
CEL CHAD CIC CLC COIL CRP DEFB4A E2F2 ECD F9 FRY FST GAL GALT GCK GLA GSS HAL HLF HP IDE IK IL10 IL12A IL15
IL21 IL21R INS KIN KIT KLRG1 KY LBP LCT LEP MAL MARCO MARS1 MBP METAP2 MLN MPL MPO MSC MYD88 NAGA NCF1 NCF2 NCR1 NCR2
NPS PAM PCNA PDC PGP PIP PLLP PML PMP2 POLE RAN REN RGR RPS5 RRAS SACS SCT SEC13 SP1 SP2 SP3 SP4 SP5 SRI TANK
TLR4 TNF TOP2A UBC VIP
